Organism: Homo sapiens
Source: Harmonizome dataset Pathway Commons Protein-Protein Interactions
Set type: interacting protein
Association: protein-protein associations from low-throughput or high-throughput protein-protein interaction data
Measurement: association by data aggregation

Genes (7):
- GNB5 (G protein subunit beta 5)
- MAX (MYC associated transcriptional regulator X)
- MYC (MYC proto-oncogene, bHLH transcription factor)
- NCOA1 (nuclear receptor coactivator 1)
- NCOR1 (nuclear receptor corepressor 1)
- NSD1 (nuclear receptor binding SET domain protein 1)
- UIMC1 (ubiquitin interaction motif containing 1)

Set: NR6A1
nuclear receptor subfamily 6, group A, member 1. This gene encodes an orphan nuclear receptor which is a member of the nuclear hormone receptor family. Its expression pattern suggests that it may be involved in neurogenesis and germ cell development. The protein can homodimerize and bind DNA, but in vivo targets have not been identified. Alternate splicing results in multiple transcript variants.[provided by RefSeq, Jun 2013] (NCBI Entrez Gene Database, 2649)
Link: http://www.ncbi.nlm.nih.gov/gene/2649
